Organism: Mus musculus
Source: Gene Ontology annotations
Aspect: biological process
Evidence codes: IEA electronic annotation; ISO sequence orthology

Genes annotated directly (1):
- Park7 (Parkinson disease (autosomal recessive, early onset) 7): involved in, IEA; ISO

GO term: negative regulation of TRAIL-activated apoptotic signaling pathway
Any process that stops, prevents or reduces the frequency, rate or extent of TRAIL-activated apoptotic signaling pathway.
Identifier: GO:1903122
Synonyms: down regulation of TRAIL-activated apoptotic signaling pathway; down regulation of TRAIL-activated extrinsic apoptotic signaling pathway; down regulation of TRAIL-induced apoptotic signaling pathway; down regulation of tumor necrosis factor-related apoptosis-inducing ligand apoptotic signaling pathway; down-regulation of TRAIL-activated apoptotic signaling pathway; down-regulation of TRAIL-activated extrinsic apoptotic signaling pathway
Parent terms: is a negative regulation of extrinsic apoptotic signaling pathway via death domain receptors; is a regulation of TRAIL-activated apoptotic signaling pathway
Regulates: negatively regulates TRAIL-activated apoptotic signaling pathway
